microRNA set: EDN2
Species: Homo sapiens
Database: miEAA, miRTarBase mature

microRNAs (21):
hsa-miR-1281, hsa-miR-26b-5p, hsa-miR-3183, hsa-miR-3190-5p, hsa-miR-4279, hsa-miR-4701-5p, hsa-miR-4723-3p, hsa-miR-4768-5p, hsa-miR-5193, hsa-miR-588, hsa-miR-660-3p, hsa-miR-6740-3p, hsa-miR-6769b-3p, hsa-miR-6779-3p, hsa-miR-6833-3p, hsa-miR-6845-3p, hsa-miR-6873-3p, hsa-miR-6880-3p, hsa-miR-6886-3p, hsa-miR-7111-3p, hsa-miR-942-5p
